isocitrate metabolic process
Candida dubliniensis CD36, Gene Ontology annotations

The chemical reactions and pathways involving isocitrate, the anion of isocitric acid, 1-hydroxy-1,2,3-propanetricarboxylic acid. Isocitrate is an important intermediate in the TCA cycle and the glycoxylate cycle.

Identifier: GO:0006102
Synonyms: isocitrate metabolism
Parent terms: is a tricarboxylic acid metabolic process; is a secondary alcohol metabolic process
Aspect: biological process
Evidence codes: IEA electronic annotation

Genes annotated directly (1):
- IDP1 (isocitrate dehydrogenase (NADP(+))): acts upstream of or within, IEA
